XCL2 (Homo sapiens): relations recorded in MSigDB transcription factor motif sets

XCL2 has its expression controlled by CBFA2T2; CBFA2T3; ETS2; ETV4; GABPA; GABPB2; LEF1; PBX1; REPIN1; RUNX1; TCF12; TFAP4.